Organism: Homo sapiens
Source: ChEA3 tissue library, circulatory
Content: genes co-expressed with the factor in samples of this tissue

Co-expressed genes (300):
ATF3, BIRC3, NR4A2, CCRL2, ISG20, PMAIP1, ZCCHC10, FOSB, STX11, FOS, GMFG, MAP1LC3B2, NFKB1, PLEK, HLA-DRB3, LTA, RPS27P27, FTLP15, IGHVII-30-43, CTD-2062F14.2, EGR1, TRBC1, HLA-DRB1, HCAR2, IGSF6,
FGR, CCR5, RPS23P8, TRAF1, PIK3R5, AQP9, MRNIP, CCDC152, CXCL2, HLA-DRB5, CSRNP1, CCL20, SLAMF1, TRIB1, CCL4, ELF1, IL2RG, BCL2A1, TRAC, RP11-34P1.2, DUSP2, CD8A, TRBC2, ICAM4, TIFA,
BTG1, CTB-63M22.1, TREM2, PTPN7, B2M, RBM48, EOMES, CCL3, CPVL, ZNF706, TIMM8BP2, CH17-8C20.5, ALOX5AP, IL18, AP000687.1, RP11-157G21.2, MS4A4A, CD52, BAZ1A, RSRC2, APOC1P1, FTLP5, TRGC2, SLAMF7, IL2RB,
AC092933.4, ZFAND2A, TMEM176B, HLA-DRA, KMO, PTGER4, CCL3L3, TRGC1, LCK, FCER1G, IER2, GADD45G, CWC25, SELENOK, AL691477.1, USP12, CXCL3, CTD-2027G2.1, FTLP8, PCDHGA10, EIF5, H3-3B, PRF1, SAT1, CD69,
ZFP36, RPL3P4, JUN, IRF8, NAMPTP1, HCST, CDC14A, ZRSR2, WHAMM, EPC1, GPR84, G0S2, TRAT1, CXCL16, MTND1P23, MTCO1P40, TYROBP, KLF10, PRDM1, NACA3P, THEMIS, GZMH, PRPF38B, ITGAL, RYBP,
C1QA, CA2, TNFSF8, PPP1R15A, RPL36AL, NFKBIA, CCR7, HCAR3, IL23A, CST7, SGPP2, PLAUR, HMGB1P3, LY86, CEP164P1, TIGIT, HSPE1P4, ARID4B, ERICH1, ZNF267, CHURC1-FNTB, CFHR1, FGD3, RPS14P8, HLA-DPB1,
TBX21, GMPSP1, RGS17P1, TDP2, RP11-134F2.7, GADD45B, SIRT1, RP11-546B8.3, AC074019.2, APOBEC3H, CCDC174, LEKR1, CD53, CARD16, MNDA, HSPA6, CTSS, GPR183, HLA-DMA, AC007881.4, ATP5F1EP2, NFATC2, IL1RN, HNRNPA1P40, RP11-692N5.2,
GGTA1P, CD83, RP11-566K19.12, LGALS2, PILRA, AK6, COX17P1, UBE2D1, SDCBP, GPR171, CDC42SE2, HSPE1P3, RBBP6, MTCO2P2, PLA2G7, BEND2, APOC1, MED15P9, AC004813.1, KLRB1, RP11-606M12.1, RCSD1, TMEM52B, AIF1, TNFSF14,
DUSP1, MTCO2P22, SRGN, MGC2752, AC009302.2, MAP4K1, RP11-347J14.4, OR7E94P, KIF21B, RP11-40C6.2, NBPF9, LAX1, XCL2, FTLP2, TRAPPC2B, SON, YTHDC1, ARAP2, EVI2B, MMP9, TXNP1, CLEC2D, ABCB5, TANK, COXFA4L3,
ING3, ID2, FTLP14, LRRC69, HLA-DPA1, RP11-435P24.2, EGR3, HES1, CD3D, SAMSN1, GCHFR, HSPE1P7, RP11-208P4.1, AKR7L, ARHGAP9, LCP2, MATK, LY96, CXCL8, PYHIN1, ITGAX, CCL5, CD96, SLAMF6, EIF1B,
VRTN, S100A9, HLA-DRB6, FTH1P10, ITM2A, RIOK1, CCDC59, TMEM70, ZNF177, SH2D1A, NLRP3, ITGAM, TAF3, APBB1IP, CCL4L2, GPR132, SNX10, OSER1, TMEM273, FCGR2A, BPIFB1, AL354828.2, RP11-419L20.2, RGCC, HLA-DQB1,
NSRP1, UTS2, SEMA4A, LAIR1, JAML, CD3G, CASP1, CDH18, CH17-472G23.2, CD300LB, NDUFA12, ZNF600, RPL7P54, CLEC2B, CLDND1, PADI4, NFKBIE, CHMP1B, FAM133DP, ZNG1B, RP11-154D3.1, RP11-583F2.1, PTPN6, CALM1, SPP1

Transcription factor: KLF6 (KLF transcription factor 6)
